Organism: Rattus norvegicus
Source: Rat Genome Database disease ontology annotations
Evidence codes: ISO sequence orthology

Genes annotated directly (1):
- Aldh5a1 (aldehyde dehydrogenase 5 family, member A1): ISO from OMIM; ISO from ClinVar PMID:10633133; ISO from CTD PMID:20018576

Disease: succinic semialdehyde dehydrogenase deficiency
A gamma-amino butyric acid metabolism disorder that is characterized by a deficiency of succinic semialdehyde dehydrogenase resulting in elevated levels of gamma-hydroxybutyric acid.
Identifier: DOID:0060175
Synonyms: 4-hydroxybutyric aciduria; 4-hydroxybutyricaciduria; GABA metabolic defect; gamma-hydroxybutyric acidemia; gamma-hydroxybutyric aciduria; SSADH
Parent terms: is a gamma-amino butyric acid metabolism disorder; is a Developmental Disabilities; is a amino acid metabolic disorder
